# NCI-H1993

Organism: Homo sapiens
Source: Enrichr library DepMap CRISPR GeneDependency CellLines 2023
Set type: genes whose CRISPR knockout reduces the fitness of a cancer cell line
Resource: https://depmap.org/

Genes (400):
KCNA3, CYFIP1, USP1, INHBE, LTAP1, PGAP6, FNBP1, PNISR, CDC25B, RCOR1, VGLL3, PFAS, RRN3, GMNN, TECR, PLEKHM1, PDZD4, PRDM10, CITED4, SNTA1, PTRH2, PRRC2A, LCE1F, MED7, ZFP36L2,
DTD2, YME1L1, EHMT2, KCNJ9, ZACN, TRAPPC14, ZNF208, BTAF1, HNRNPA1, NCOA4, SKIC2, KAT2A, DDX28, PCNP, ARL8B, ZFX, NDUFB1, LSM14A, SP1, ICAM5, UBR5, SENP2, PPP2R2A, PROCA1, HDAC4,
PRDX2, CRTC2, CTDNEP1, KRTAP10-9, BIRC6, PSMD9, FANCM, RICTOR, ZNF148, ZNF143, ZNF730, DDN, AQP10, SCG5, RBM4B, SPACDR, HOXC13, RPL35A, BARD1, CHTOP, ARL4D, PAQR3, TRIR, CR1L, UBAP2L,
RBM23, PIGC, AMY2A, CD86, RPL21, STRIP1, KDM1A, CXADR, RPL6, RNF212B, GRAP, SLC27A1, KMT5B, ZNF318, PGLS, POM121, WDR70, LCE3A, TFAP2C, SLC2A1, VPS36, DCST2, NOS1AP, UBE2S, TNPO1,
ZGLP1, WASHC2C, REPS1, INTS4, STAT5B, ALG10, TTC7A, PLK3, ZBTB7B, NFYA, RBM10, NAA38, RPS10, RPL7L1, TMEM11, SEPHS2, RBM5, PRG4, BEND3, PEAR1, LEMD3, CEP131, CERS2, LCE2C, USP34,
MYG1, INTS15, AGAP2, UBE2H, DPPA3, SNRNP48, RHOF, FCHO2, DDA1, ADSS2, SCNM1, LIG3, NCOR1, KRAS, UNC50, PIGY, RRAGA, SLC4A5, GCN1, CA5A, ATIC, KRTAP5-1, AP2A1, OTUD5, TSPAN31,
CRIPT, ATXN2, NACA2, IL12RB1, LELP1, FADD, PCSK9, SPINT1, CARM1, ALKBH8, KRT8, COASY, PPARG, DNAJC10, ATP7A, TYRO3, YEATS2, GAB1, APH1A, RNASEK, EXTL3, RCC1L, INTS10, COP1, CASC3,
HAO2, RIPK3, SUPT20H, PNMT, NES, TEX44, RAB10, KRTAP9-6, EIF1AY, EIF5B, CNOT9, ZDHHC18, TBC1D10B, TMEM185B, SLC38A2, HAP1, ABCD3, RPL23A, TADA2B, KCND2, CDK6, PNPLA8, JMJD6, YWHAZ, BAP1,
HAPLN2, UGT2B28, RNF168, NDUFA8, LDLR, FPGS, EPOP, IPPK, ADRM1, MANF, RDM1, TSHB, RSRC2, YLPM1, TM9SF1, TAFAZZIN, SLC27A3, UXS1, RANBP3, BRAT1, WDR48, IGLON5, VTCN1, TUBA1A, BRCC3,
NSRP1, TFAP4, DNAJC3, CXXC1, CHKA, PC, MYO1H, BRI3, CITED2, CWC25, SAMD4B, KCNC1, RPL36A, PTK2, ABCB1, RBM47, MED24, WARS2, EVPL, POLR3D, C3orf38, CEPT1, THAP5, FLOT2, SNRPA,
PRR12, CAND1, RPS2, RAB1A, PRCC, STAT5A, MET, ACACA, TSPYL5, CSTF2, ARPC2, UFL1, ZDHHC24, ST3GAL1, RHOC, FAM25A, MED10, RAB7A, VPS16, TEAD1, LCMT1, RNF123, USE1, STK3, ASCC3,
SLC39A10, ZBTB45, NRBF2, PDCD6IP, SLC20A1, USP43, CLPB, UAP1, VDAC2, BHLHE41, UBA6, TMEM201, SMG1, SH3GL1, CORO6, HNRNPR, LRP2, EP300, CCIN, SDHB, ZNF217, ETNK1, RPL13A, VCPIP1, ZNF91,
IMPDH2, RUNDC3A, MED19, ACD, PMVK, MRPS2, HSF1, DPY19L2, AKAP8L, LLPH, SMIM3, RABL3, EEF1A1, LAMTOR1, TMX2, ATP5MC2, DHRS1, NAV1, MTHFD1, TADA3, VOPP1, USF2, WDR26, PHF12, ZNF789,
KATNB1, SHOC2, TEAD3, CRYGD, MBLAC1, LGALS9, ARHGEF5, RHBDF1, RPSA, GATAD2A, NIPBL, SLC12A7, TAF13, NUP35, SPRR1B, ERCC6L, BRPF1, DRAP1, DUXA, KLRC4, ZC3H13, HUS1, PRADC1, PDCL3, METTL17,
VMA21, HOXD13, WDR83OS, PKN2, RPS6KA1, ATP13A1, VPS54, ME1, FCGR1A, PARL, ZFC3H1, HMBS, HNRNPA1L2, ARF1, CADM4, SETD2, ITPRID2, PTMS, AJM1, WDR36, RAB5C, PTCD1, SMG8, EARS2, GON4L,
LAMTOR4, CAB39, EAF1, HSP90AB1, RANBP1, RPL15, PUS7, ARF6, LCE1B, SNRPD3, CFAP300, UFM1, BCAS3, DLST, DNAJA1, RSF1, KRT79, UBE2Q1, BEST4, LSM12, SSBP3, LTB4R2, TAS2R46, AQP7, SDHAF1
